Pelger-Huet Anomaly
Homo sapiens, Enrichr library DisGeNET

Set type: genes associated with a disease
Resource: https://www.disgenet.org

Genes (23):
LBR REN MPO SGCG PAFAH1B1 SCNN1G NR3C2 ALAD YWHAE ASIC5 TET2 HMBS CA12 RELA SYT1 SCNN1B WNK1 PRL SCNN1A GH1 SF3B1 CEBPE NBAS
